Set: Immunoglobulin subtype 2
Species: Caenorhabditis elegans
Database: WormEnrichr library InterPro Domains 2019
Set type: genes whose proteins contain a domain or belong to a family

Genes (34):
- igdb-2 (Ig-like and fibronectin type-III domain-containing protein 2)
- mig-6 (Papilin)
- zig-3 (Zwei Ig domain protein zig-3)
- oig-4 (Immunoglobulin domain-containing protein oig-4)
- zig-1 (Zwei Ig domain protein zig-1)
- rig-4 (Protein sidekick homolog)
- unc-89 (Muscle M-line assembly protein unc-89)
- zig-6 (Zwei Ig domain protein zig-6)
- ver-3 (Tyrosine-protein kinase receptor ver-3)
- madd-4 (Protein madd-4)
- ttn-1 (Ig-like domain-containing protein;Titin;Titin homolog)
- igdb-1 (Ig-like and fibronectin type-III domain-containing protein 1)
- zig-5 (Zwei Ig domain protein zig-5)
- cam-1 (Tyrosine-protein kinase receptor cam-1)
- zig-7 (Zwei Ig domain protein zig-7)
- unc-52 (Basement membrane proteoglycan;Basement membrane-specific heparan sulfate proteoglycan core protein;Ig-like domain-containing protein)
- pxn-1 (Peroxidasin homolog pxn-1)
- rig-6 (Contactin rig-6)
- ver-4 (Tyrosine-protein kinase receptor ver-4)
- ptp-3 (Tyrosine-protein phosphatase Lar-like;protein-tyrosine-phosphatase)
- syg-1 (Ig-like domain-containing protein;Synaptogenesis protein syg-1)
- zig-4 (Zwei Ig domain protein zig-4)
- syg-2 (Nephrin;Synaptogenesis protein syg-2)
- ver-1 (Protein ver-1)
- zig-2 (Zwei Ig domain protein zig-2)
- dim-1 (Disorganized muscle protein 1)
- dig-1 (Mesocentin)
- unc-5 (Netrin receptor unc-5)
- sax-3 (Protein sax-3)
- zig-8 (Zwei Ig domain protein zig-8)
- egl-15 (Myoblast growth factor receptor egl-15;receptor protein-tyrosine kinase)
- oig-1 (Immunoglobulin domain-containing protein oig-1)
- sma-10 (Leucine-rich repeats and immunoglobulin-like domains protein sma-10)
- unc-22 (Twitchin;non-specific serine/threonine protein kinase)
